# hsa-miR-643

Organism: Homo sapiens
Source: Harmonizome dataset TargetScan Predicted Conserved microRNA Targets
Set type: microRNA
Association: target gene-microRNA associations predicted using conserved miRNA seed sequences
Measurement: association by computational motif search

microRNA 643. microRNAs (miRNAs) are short (20-24 nt) non-coding RNAs that are involved in post-transcriptional regulation of gene expression in multicellular organisms by affecting both the stability and translation of mRNAs. miRNAs are transcribed by RNA polymerase II as part of capped and polyadenylated primary transcripts (pri-miRNAs) that can be either protein-coding or non-coding. The primary transcript is cleaved by the Drosha ribonuclease III enzyme to produce an approximately 70-nt stem-loop precursor miRNA (pre-miRNA), which is further cleaved by the cytoplasmic Dicer ribonuclease to generate the mature miRNA and antisense miRNA star (miRNA*) products. The mature miRNA is incorporated into a RNA-induced silencing complex (RISC), which recognizes target mRNAs through imperfect base pairing with the miRNA and most commonly results in translational inhibition or destabilization of the target mRNA. The RefSeq represents the predicted microRNA stem-loop. [provided by RefSeq, Sep 2009] (NCBI Entrez Gene Database, 693228)

Genes (154):
MEGF9, GPN2, SPTY2D1, ZNF106, INTS6, NME7, ATAD1, ZDHHC21, ERN2, TRPM1, ARHGEF33, KDM4A, GPR4, JADE2, ANK3, WAC, NIPBL, MED14, SIMC1, BMP6, TAFA2, SAMD4A, MEIS1, STMN2, HACD4,
MSANTD3, COG5, PDZD7, SPRED2, ADGRL2, BDNF, YWHAZ, TOX, CACNA1B, PELI2, NOC3L, ZIC4, PSIP1, STAG2, KCMF1, CTBP2, TEAD1, KALRN, TMEM200B, SPTBN1, CCNL2, OPCML, JDP2, ZNF449, BAZ2B,
HMGB1, YTHDF1, SLC6A6, DMRTA2, ACSL1, PPM1B, TMED7, YAF2, PI4KB, PTGER4, DCUN1D5, SRSF11, GLIS1, PDE7B, DMD, RIC8B, THSD4, RBM24, RBBP5, FGFR3, PLEKHH2, SETD6, MEF2C, CIT, NEGR1,
AKAP1, PCGF5, HIPK2, TENM1, SLC38A1, HNRNPDL, PHLDB2, GALNT1, NUMBL, EPAS1, MYT1L, PIP5K1A, BMPR1A, ANKRD13A, TMEM170B, ZNF292, TET1, KLF6, ITPKB, LRP8, BACH1, ST8SIA4, CSK, CCNT2, H3-3B,
MGRN1, GOLGA1, INSR, SYVN1, STAC, SDAD1, ATAD2B, NDC1, MXRA5, IP6K3, ZNF827, DLGAP4, KRT80, VSTM4, BPTF, SNTB1, KMT5A, ZFAND5, NLN, SATB2, E2F7, HNRNPA3, GRHL2, SIN3A, FREM2,
ERG, QKI, NACC2, KPNA3, ESR1, GEN1, ZNF24, PTGR3, HOOK1, RAB22A, USP46, SPNS2, GSK3B, PLAG1, L2HGDH, ZNF704, UBN2, BCL11A, IGF1R, VAPA, CUX1, NFAT5, TNRC6B, RLIM, BCL11B,
ONECUT2, ILRUN, SPOCK1, FBXL20

Link: http://www.targetscan.org/cgi-bin/targetscan/vert_70/targetscan.cgi?mirg=hsa-miR-643
